Phenotype: basisphenoid bone hypoplasia
Species: Mus musculus
Database: Mouse Genome Informatics, Mammalian Phenotype annotations of single-gene genotypes
Description: decrease in the number of normal cells in normal arrangement in the basisphenoid bone, typically resulting in decreased size
Identifier: MP:0004461
Synonyms: hypoplastic basisphenoid bone
Parent terms: is a small basisphenoid bone; is a facial bone hypoplasia

Genes whose perturbation gives this phenotype (4):
- Crkl (Crk like proto-oncogene, adaptor protein): Crkl<snoopy>/Crkl<snoopy> PMID:25565927
- Nkx3-2 (NK3 homeobox 2): Nkx3-2<tm1Tno>/Nkx3-2<tm1Tno> PMID:10886375
- Mn1 (Mn1 proto-oncogene, transcriptional regulator): Mn1<tm1Ecz>/Mn1<tm1Ecz> PMID:15870292; Mn1<tm1Ecz>/Mn1<+> PMID:15870292
- Memo1 (mediator of cell motility 1): Memo1<m1Will>/Memo1<m1Will> PMID:26746790
